Organism: Homo sapiens
Source: Human Protein Atlas (part 1 of 4)

Genes (2512):
- A3GALT2 (alpha 1,3-galactosyltransferase 2): (cell type enhanced, 22.7 nCPM)
- AADACL3: (cell type enhanced, 1.1 nCPM)
- AASDHPPT: (cell type enhanced, 450.4 nCPM)
- ABCC12: (cell type enhanced, 9.5 nCPM)
- ABHD16B: (group enriched, 157.5 nCPM)
- ABHD8: (cell type enhanced, 147.5 nCPM)
- ABRA: (group enriched, 79.4 nCPM)
- ABRAXAS1: (cell type enhanced, 86.4 nCPM)
- AC009403.2: (cell type enhanced, 5.3 nCPM)
- ACADL (acyl-CoA dehydrogenase long chain): (cell type enhanced, 94.2 nCPM)
- ACAT1 (acetyl-CoA acetyltransferase 1): (cell type enhanced, 444.2 nCPM)
- ACAT2: (cell type enhanced, 247.6 nCPM)
- ACD: (cell type enhanced, 47.7 nCPM)
- ACKR5: (group enriched, 98.3 nCPM)
- ACOT13: (cell type enhanced, 1133.8 nCPM)
- ACP1: (group enriched, 1246.8 nCPM)
- ACR (acrosin): (group enriched, 37.3 nCPM)
- ACRBP: (group enriched, 1191.4 nCPM)
- ACRV1 (acrosomal vesicle protein 1): (group enriched, 1056.1 nCPM)
- ACSL6: (cell type enhanced, 1.5 nCPM)
- ACTBL2: (cell type enhanced, 4.3 nCPM)
- ACTL10: (cell type enhanced, 410.2 nCPM)
- ACTL7B: (group enriched, 1897.0 nCPM)
- ACTL9: (group enriched, 1198.6 nCPM)
- ACTR6: (cell type enhanced, 136.5 nCPM)
- ACTRT2: (group enriched, 1435.0 nCPM)
- ACTRT3: (group enriched, 1180.4 nCPM)
- ADA2: (cell type enhanced, 122.8 nCPM)
- ADAD1: (group enriched, 1044.3 nCPM)
- ADAD2: (cell type enhanced, 71.4 nCPM)
- ADAM21: (cell type enhanced, 96.2 nCPM)
- ADAM29: (group enriched, 500.5 nCPM)
- ADAM30: (group enriched, 67.3 nCPM)
- ADAM32: (cell type enhanced, 168.5 nCPM)
- ADAMTS13: (cell type enhanced, 7.4 nCPM)
- ADAT1: (group enriched, 54.8 nCPM)
- ADCY10 (adenylate cyclase 10): (group enriched, 111.8 nCPM)
- ADD2 (adducin 2): (cell type enhanced, 79.9 nCPM)
- ADGB: (cell type enhanced, 365.9 nCPM)
- ADGRD2: (cell type enhanced, 36.8 nCPM)
- ADGRE1: (cell type enhanced, 18.2 nCPM)
- ADGRF3: (cell type enhanced, 40.3 nCPM)
- ADM5: (cell type enhanced, 10.7 nCPM)
- ADO: (group enriched, 161.2 nCPM)
- ADORA3: (group enriched, 2.9 nCPM)
- ADRA1A: (cell type enhanced, 131.7 nCPM)
- ADSS1: (cell type enhanced, 478.1 nCPM)
- ADTRP: (cell type enhanced, 195.5 nCPM)
- AFAP1: (cell type enhanced, 220.6 nCPM)
- AFAP1L1: (cell type enhanced, 156.7 nCPM)
- AFG1L: (cell type enhanced, 754.5 nCPM)
- AGAP4: (cell type enhanced, 64.8 nCPM)
- AGAP9: (cell type enhanced, 63.3 nCPM)
- AGBL3: (cell type enhanced, 154.5 nCPM)
- AGBL5 (AGBL carboxypeptidase 5): (group enriched, 283.7 nCPM)
- AGPAT3: (cell type enhanced, 314.2 nCPM)
- AHRR: (group enriched, 142.0 nCPM)
- AJM1: (cell type enhanced, 16.9 nCPM)
- AK2: (cell type enhanced, 271.1 nCPM)
- AK5: (cell type enhanced, 107.4 nCPM)
- AK6: (group enriched, 158.5 nCPM)
- AK8: (cell type enhanced, 158.8 nCPM)
- AKAP19: (cell type enhanced, 1540.4 nCPM)
- AKAP3: (group enriched, 983.1 nCPM)
- AKIRIN1: (group enriched, 1867.3 nCPM)
- AKNAD1: (cell type enhanced, 225.0 nCPM)
- AKR1B15: (cell type enhanced, 3.3 nCPM)
- AKR1D1: (group enriched, 157.1 nCPM)
- AKR1E2: (cell type enhanced, 228.1 nCPM)
- AKTIP: (cell type enhanced, 225.1 nCPM)
- ALG3: (cell type enhanced, 115.3 nCPM)
- ALK (ALK receptor tyrosine kinase): (cell type enhanced, 228.9 nCPM)
- ALKAL2: (cell type enhanced, 87.7 nCPM)
- ALKBH3: (cell type enhanced, 131.3 nCPM)
- ALKBH7: (cell type enhanced, 2931.5 nCPM)
- ALLC: (cell type enhanced, 178.5 nCPM)
- AMDHD2 (amidohydrolase domain containing 2): (cell type enhanced, 52.0 nCPM)
- AMFR: (cell type enhanced, 235.7 nCPM)
- AMN1: (cell type enhanced, 563.2 nCPM)
- AMZ2: (cell type enhanced, 499.4 nCPM)
- ANAPC2: (cell type enhanced, 39.3 nCPM)
- ANGEL1: (cell type enhanced, 116.7 nCPM)
- ANKEF1: (group enriched, 429.6 nCPM)
- ANKMY1: (cell type enhanced, 296.1 nCPM)
- ANKRD18B: (cell type enhanced, 60.3 nCPM)
- ANKRD42: (cell type enhanced, 164.9 nCPM)
- ANKRD55: (cell type enhanced, 151.9 nCPM)
- ANKRD60: (cell type enhanced, 5.4 nCPM)
- ANKRD61: (group enriched, 65.7 nCPM)
- ANKRD7: (group enriched, 2845.4 nCPM)
- ANKRD9: (cell type enhanced, 182.4 nCPM)
- ANKUB1: (cell type enhanced, 480.0 nCPM)
- ANLN: (cell type enhanced, 185.0 nCPM)
- ANO1: (cell type enhanced, 195.2 nCPM)
- ANTKMT: (cell type enhanced, 217.3 nCPM)
- ANTXRL: (group enriched, 70.6 nCPM)
- AOC2: (cell type enriched, 37.1 nCPM)
- AP1AR: (cell type enhanced, 121.0 nCPM)
- AP5M1: (cell type enhanced, 195.7 nCPM)
- APBB3: (cell type enhanced, 68.1 nCPM)
- APH1B: (group enriched, 1354.0 nCPM)
- APLF: (group enriched, 281.4 nCPM)
- APOBEC3G: (cell type enhanced, 49.6 nCPM)
- APOBEC4: (cell type enhanced, 143.5 nCPM)
- APPBP2: (cell type enhanced, 503.5 nCPM)
- AQP7: (cell type enhanced, 141.0 nCPM)
- ARHGAP19: (cell type enhanced, 3.0 nCPM)
- ARHGAP28: (cell type enhanced, 622.9 nCPM)
- ARHGAP40: (cell type enhanced, 20.9 nCPM)
- ARHGAP9: (cell type enhanced, 70.4 nCPM)
- ARHGEF33: (cell type enhanced, 34.4 nCPM)
- ARHGEF39: (cell type enhanced, 133.2 nCPM)
- ARID2: (cell type enhanced, 699.2 nCPM)
- ARL13A: (group enriched, 72.6 nCPM)
- ARL14EPL (ARF like GTPase 14 effector protein like): (cell type enhanced, 5.5 nCPM)
- ARL2: (group enriched, 77.4 nCPM)
- ARL2BP: (cell type enhanced, 318.4 nCPM)
- ARL4D: (cell type enhanced, 263.4 nCPM)
- ARL9: (cell type enhanced, 113.2 nCPM)
- ARMC12: (group enriched, 500.7 nCPM)
- ARMC3 (armadillo repeat containing 3): (group enriched, 499.9 nCPM)
- ARMH2: (group enriched, 19.6 nCPM)
- ARPC5L: (cell type enhanced, 580.7 nCPM)
- ARRDC5: (cell type enhanced, 291.3 nCPM)
- ARTN: (cell type enhanced, 6.7 nCPM)
- ASAH2: (group enriched, 8.2 nCPM)
- ASB17: (group enriched, 1284.5 nCPM)
- ASB4: (cell type enhanced, 37.3 nCPM)
- ASF1B: (cell type enhanced, 7.0 nCPM)
- ASIC2: (cell type enhanced, 115.1 nCPM)
- ASPHD2: (cell type enhanced, 35.0 nCPM)
- ASRGL1: (cell type enhanced, 337.0 nCPM)
- ASXL3: (cell type enhanced, 136.6 nCPM)
- ATAD1: (group enriched, 1074.7 nCPM)
- ATAT1: (cell type enhanced, 48.1 nCPM)
- ATG3: (cell type enhanced, 767.9 nCPM)
- ATL3: (group enriched, 318.9 nCPM)
- ATMIN: (cell type enhanced, 225.0 nCPM)
- ATP1A4: (cell type enhanced, 106.3 nCPM)
- ATP23: (group enriched, 58.8 nCPM)
- ATP5IF1: (cell type enhanced, 1499.2 nCPM)
- ATP6V1A: (cell type enhanced, 758.7 nCPM)
- ATP6V1E2: (group enriched, 448.6 nCPM)
- ATP7B: (cell type enhanced, 100.8 nCPM)
- ATP8B3: (cell type enhanced, 10.2 nCPM)
- ATPAF1: (group enriched, 370.9 nCPM)
- ATPAF2: (cell type enhanced, 81.7 nCPM)
- ATRIP: (cell type enhanced, 43.4 nCPM)
- AUNIP: (cell type enhanced, 66.5 nCPM)
- AURKAIP1: (cell type enhanced, 1255.5 nCPM)
- AURKC: (cell type enhanced, 121.1 nCPM)
- AXDND1: (cell type enhanced, 242.0 nCPM)
- AXIN2: (cell type enhanced, 35.3 nCPM)
- B3GALT9 (beta-1,3-galactosyltransferase 9): (cell type enhanced, 18.1 nCPM)
- B9D1: (cell type enhanced, 212.9 nCPM)
- BACE1: (cell type enhanced, 124.6 nCPM)
- BAG1: (cell type enhanced, 1284.5 nCPM)
- BAG2: (cell type enhanced, 129.0 nCPM)
- BAG5: (cell type enhanced, 1914.6 nCPM)
- BAG6 (BAG cochaperone 6): (cell type enhanced, 218.9 nCPM)
- BANF2: (group enriched, 1121.0 nCPM)
- BAP1: (cell type enhanced, 108.8 nCPM)
- BARX1: (cell type enhanced, 3.5 nCPM)
- BAZ1A: (cell type enhanced, 760.9 nCPM)
- BBIP1: (cell type enhanced, 531.4 nCPM)
- BBOF1 (basal body orientation factor 1): (cell type enhanced, 231.6 nCPM)
- BBS12: (cell type enhanced, 27.0 nCPM)
- BBS5: (cell type enhanced, 172.8 nCPM)
- BBX: (cell type enhanced, 1387.9 nCPM)
- BCAT1: (cell type enhanced, 219.5 nCPM)
- BCL2L11: (cell type enhanced, 155.9 nCPM)
- BCL2L14 (BCL2 like 14): (cell type enhanced, 85.7 nCPM)
- BEAN1: (cell type enhanced, 51.2 nCPM)
- BEND7: (cell type enhanced, 254.6 nCPM)
- BIRC5: (cell type enhanced, 75.5 nCPM)
- BMERB1: (cell type enhanced, 77.0 nCPM)
- BMI1 (BMI1 proto-oncogene, polycomb ring finger): (group enriched, 182.7 nCPM)
- BMP8A: (cell type enhanced, 78.3 nCPM)
- BMP8B: (group enriched, 139.5 nCPM)
- BNC1: (cell type enhanced, 42.0 nCPM)
- BOD1: (cell type enhanced, 160.2 nCPM)
- BOLA2-SMG1P6: (cell type enhanced, 5.7 nCPM)
- BOLL: (group enriched, 137.4 nCPM)
- BPI: (group enriched, 250.8 nCPM)
- BPIFB3: (cell type enhanced, 2.9 nCPM)
- BPIFC: (group enriched, 24.0 nCPM)
- BRAP: (cell type enhanced, 278.6 nCPM)
- BRD2: (cell type enhanced, 154.0 nCPM)
- BRD9: (cell type enhanced, 196.5 nCPM)
- BRDT: (group enriched, 1248.0 nCPM)
- BRI3: (cell type enhanced, 687.5 nCPM)
- BRIP1 (BRCA1 interacting DNA helicase 1): (cell type enhanced, 194.4 nCPM)
- BRK1: (cell type enhanced, 1131.1 nCPM)
- BSCL2: (cell type enhanced, 3.6 nCPM)
- BTBD16: (cell type enhanced, 118.9 nCPM)
- BTG4: (cell type enhanced, 115.4 nCPM)
- C10orf105: (cell type enhanced, 11.0 nCPM)
- C10orf120: (cell type enriched, 809.4 nCPM)
- C10orf88: (cell type enhanced, 114.3 nCPM)
- C10orf90: (cell type enhanced, 227.0 nCPM)
- C11orf65: (cell type enhanced, 924.9 nCPM)
- C11orf91 (chromosome 11 open reading frame 91): (group enriched, 10.2 nCPM)
- C11orf97: (group enriched, 196.6 nCPM)
- C12orf42: (cell type enhanced, 507.0 nCPM)
- C12orf56: (cell type enhanced, 64.2 nCPM)
- C12orf60: (cell type enhanced, 577.0 nCPM)
- C12orf71: (group enriched, 10.6 nCPM)
- C13orf42: (group enriched, 29.1 nCPM)
- C13orf46: (cell type enhanced, 11.0 nCPM)
- C15orf61: (group enriched, 174.3 nCPM)
- C16orf46: (cell type enhanced, 13.1 nCPM)
- C16orf86: (group enriched, 111.3 nCPM)
- C16orf90: (group enriched, 260.4 nCPM)
- C16orf95: (cell type enhanced, 112.2 nCPM)
- C16orf96: (cell type enhanced, 17.2 nCPM)
- C17orf100: (cell type enhanced, 16.5 nCPM)
- C18orf32: (cell type enhanced, 258.2 nCPM)
- C18orf54: (cell type enhanced, 111.9 nCPM)
- C19orf18: (cell type enhanced, 134.9 nCPM)
- C19orf44: (cell type enhanced, 59.6 nCPM)
- C19orf67: (group enriched, 8.0 nCPM)
- C19orf81: (cell type enhanced, 25.9 nCPM)
- C1orf105: (group enriched, 151.3 nCPM)
- C1orf141: (cell type enhanced, 107.1 nCPM)
- C1orf174: (cell type enhanced, 162.5 nCPM)
- C1orf185: (group enriched, 674.1 nCPM)
- C1orf202: (group enriched, 196.2 nCPM)
- C1orf226: (cell type enhanced, 29.1 nCPM)
- C1orf56: (cell type enhanced, 412.2 nCPM)
- C1orf87: (group enriched, 77.4 nCPM)
- C1orf94: (group enriched, 84.6 nCPM)
- C1QTNF3: (cell type enhanced, 7.8 nCPM)
- C1QTNF9: (cell type enhanced, 2.3 nCPM)
- C1QTNF9B: (cell type enhanced, 1.9 nCPM)
- C20orf144: (group enriched, 2586.7 nCPM)
- C20orf173: (group enriched, 503.9 nCPM)
- C20orf202: (cell type enhanced, 6.1 nCPM)
- C20orf96: (cell type enhanced, 102.4 nCPM)
- C21orf91: (cell type enriched, 491.5 nCPM)
- C22orf23: (group enriched, 243.1 nCPM)
- C22orf31: (cell type enhanced, 111.2 nCPM)
- C22orf42: (group enriched, 126.5 nCPM)
- C2orf42 (chromosome 2 open reading frame 42): (cell type enhanced, 263.4 nCPM)
- C2orf66: (cell type enriched, 57.8 nCPM)
- C2orf69: (cell type enhanced, 109.2 nCPM)
- C2orf78: (group enriched, 59.2 nCPM)
- C2orf92: (cell type enhanced, 247.1 nCPM)
- C3orf18: (group enriched, 65.3 nCPM)
- C3orf38 (chromosome 3 open reading frame 38): (group enriched, 306.6 nCPM)
- C3orf49 (chromosome 3 open reading frame 49): (cell type enhanced, 27.5 nCPM)
- C4orf17: (group enriched, 158.7 nCPM)
- C4orf36 (chromosome 4 open reading frame 36): (group enriched, 69.4 nCPM)
- C4orf51: (cell type enhanced, 109.1 nCPM)
- C5orf46 (chromosome 5 open reading frame 46): (cell type enhanced, 428.5 nCPM)
- C5orf47: (cell type enhanced, 99.9 nCPM)
- C6orf118: (cell type enhanced, 120.2 nCPM)
- C6orf120: (cell type enhanced, 123.6 nCPM)
- C6orf163: (group enriched, 16.3 nCPM)
- C6orf89: (group enriched, 434.3 nCPM)
- C7orf33: (cell type enhanced, 7.5 nCPM)
- C7orf78: (cell type enhanced, 62.1 nCPM)
- C8orf48: (group enriched, 29.3 nCPM)
- C8orf74: (group enriched, 78.4 nCPM)
- C8orf88: (group enriched, 686.7 nCPM)
- C8orf90: (group enriched, 184.7 nCPM)
- C9orf153: (group enriched, 679.5 nCPM)
- C9orf43: (cell type enhanced, 101.2 nCPM)
- CA9 (carbonic anhydrase 9): (cell type enhanced, 334.7 nCPM)
- CAB39L: (cell type enhanced, 299.3 nCPM)
- CABLES2: (cell type enhanced, 32.7 nCPM)
- CABYR: (group enriched, 2840.6 nCPM)
- CACNA2D4: (group enriched, 51.5 nCPM)
- CAGE1 (cancer antigen 1): (cell type enhanced, 141.7 nCPM)
- CALCOCO2: (cell type enhanced, 1460.7 nCPM)
- CALHM3: (group enriched, 4.8 nCPM)
- CALM3: (cell type enhanced, 1768.9 nCPM)
- CALR3: (cell type enhanced, 48.1 nCPM)
- CAMK4: (cell type enhanced, 303.9 nCPM)
- CAMKV: (cell type enhanced, 7.4 nCPM)
- CAMLG: (cell type enhanced, 836.8 nCPM)
- CAPN11: (cell type enhanced, 21.6 nCPM)
- CAPRIN1: (cell type enhanced, 504.5 nCPM)
- CAPSL: (cell type enhanced, 149.7 nCPM)
- CAPZA3: (group enriched, 2841.2 nCPM)
- CAPZB: (cell type enhanced, 1378.0 nCPM)
- CARD18: (cell type enhanced, 63.3 nCPM)
- CARHSP1: (cell type enhanced, 2192.7 nCPM)
- CARNMT1: (cell type enhanced, 348.1 nCPM)
- CARS1: (cell type enhanced, 91.6 nCPM)
- CASQ2 (calsequestrin 2): (cell type enhanced, 51.3 nCPM)
- CATSPER1: (cell type enhanced, 42.9 nCPM)
- CATSPER3: (group enriched, 201.6 nCPM)
- CATSPER4: (group enriched, 54.5 nCPM)
- CATSPERB: (cell type enhanced, 19.9 nCPM)
- CATSPERD: (cell type enhanced, 166.5 nCPM)
- CATSPERH: (group enriched, 184.6 nCPM)
- CATSPERQ: (cell type enhanced, 3.0 nCPM)
- CATSPERT: (cell type enhanced, 267.9 nCPM)
- CATSPERZ: (cell type enhanced, 15.6 nCPM)
- CAV3: (cell type enhanced, 24.9 nCPM)
- CBARP (CACN subunit beta associated regulatory protein): (cell type enhanced, 42.2 nCPM)
- CBLN1: (cell type enhanced, 86.4 nCPM)
- CBX2: (cell type enhanced, 37.4 nCPM)
- CBY2: (group enriched, 983.4 nCPM)
- CCDC102B (coiled-coil domain containing 102B): (cell type enhanced, 131.8 nCPM)
- CCDC110: (group enriched, 584.9 nCPM)
- CCDC116: (group enriched, 257.1 nCPM)
- CCDC117: (cell type enhanced, 84.8 nCPM)
- CCDC121: (cell type enhanced, 245.5 nCPM)
- CCDC126: (group enriched, 783.0 nCPM)
- CCDC136: (cell type enhanced, 787.0 nCPM)
- CCDC138: (cell type enhanced, 205.3 nCPM)
- CCDC141: (cell type enhanced, 82.5 nCPM)
- CCDC15: (cell type enhanced, 64.7 nCPM)
- CCDC150: (cell type enhanced, 36.6 nCPM)
- CCDC154: (cell type enhanced, 49.6 nCPM)
- CCDC157: (cell type enhanced, 115.7 nCPM)
- CCDC158 (coiled-coil domain containing 158): (cell type enhanced, 71.1 nCPM)
- CCDC159: (group enriched, 369.6 nCPM)
- CCDC169: (group enriched, 700.4 nCPM)
- CCDC169-SOHLH2: (group enriched, 11.3 nCPM)
- CCDC172: (cell type enhanced, 19.1 nCPM)
- CCDC174: (cell type enhanced, 156.5 nCPM)
- CCDC178: (cell type enhanced, 79.4 nCPM)
- CCDC179: (group enriched, 1464.6 nCPM)
- CCDC180: (cell type enhanced, 5.4 nCPM)
- CCDC181 (coiled-coil domain containing 181): (cell type enhanced, 264.1 nCPM)
- CCDC182: (group enriched, 258.3 nCPM)
- CCDC183: (group enriched, 189.2 nCPM)
- CCDC184 (coiled-coil domain containing 184): (cell type enhanced, 69.6 nCPM)
- CCDC185: (cell type enriched, 705.2 nCPM)
- CCDC188: (group enriched, 420.4 nCPM)
- CCDC192: (cell type enhanced, 310.9 nCPM)
- CCDC196: (group enriched, 1450.2 nCPM)
- CCDC27: (cell type enhanced, 342.7 nCPM)
- CCDC28A: (cell type enhanced, 185.7 nCPM)
- CCDC33: (cell type enhanced, 38.6 nCPM)
- CCDC34: (cell type enhanced, 324.2 nCPM)
- CCDC38: (cell type enhanced, 86.2 nCPM)
- CCDC54: (group enriched, 1586.0 nCPM)
- CCDC60 (coiled-coil domain containing 60): (cell type enhanced, 201.4 nCPM)
- CCDC62: (group enriched, 203.0 nCPM)
- CCDC63: (group enriched, 395.4 nCPM)
- CCDC68: (cell type enhanced, 97.4 nCPM)
- CCDC7: (cell type enhanced, 690.7 nCPM)
- CCDC74A: (cell type enhanced, 407.2 nCPM)
- CCDC74B: (cell type enhanced, 304.3 nCPM)
- CCDC80: (cell type enhanced, 626.9 nCPM)
- CCDC82: (cell type enhanced, 500.4 nCPM)
- CCDC83: (group enriched, 180.4 nCPM)
- CCDC87: (group enriched, 25.6 nCPM)
- CCDC88A: (cell type enhanced, 952.9 nCPM)
- CCDC89: (group enriched, 432.6 nCPM)
- CCDC90B: (cell type enhanced, 452.8 nCPM)
- CCER1 (coiled-coil glutamate rich protein 1): (group enriched, 455.3 nCPM)
- CCHCR1: (cell type enhanced, 56.6 nCPM)
- CCIN: (cell type enhanced, 1121.2 nCPM)
- CCL1: (group enriched, 3.2 nCPM)
- CCL18: (group enriched, 9.4 nCPM)
- CCL24: (cell type enhanced, 18.2 nCPM)
- CCN6: (group enriched, 119.7 nCPM)
- CCNP: (cell type enhanced, 11.6 nCPM)
- CCNT1: (cell type enhanced, 171.5 nCPM)
- CCNYL1B (cyclin Y like 1B): (group enriched, 4.1 nCPM)
- CCSER2: (group enriched, 2729.8 nCPM)
- CCT2: (cell type enhanced, 1560.5 nCPM)
- CCT6B: (cell type enhanced, 332.7 nCPM)
- CCT7: (cell type enhanced, 360.1 nCPM)
- CCT8L2: (group enriched, 214.6 nCPM)
- CD19: (cell type enhanced, 21.4 nCPM)
- CD200R1L: (cell type enhanced, 19.9 nCPM)
- CDADC1: (group enriched, 232.3 nCPM)
- CDC20: (cell type enhanced, 120.5 nCPM)
- CDC25A: (cell type enhanced, 19.5 nCPM)
- CDC25C: (cell type enhanced, 91.4 nCPM)
- CDC40 (cell division cycle 40): (cell type enhanced, 368.3 nCPM)
- CDC45 (cell division cycle 45): (cell type enhanced, 132.2 nCPM)
- CDC5L: (cell type enhanced, 380.7 nCPM)
- CDCA2: (cell type enhanced, 39.2 nCPM)
- CDCA5: (cell type enhanced, 49.1 nCPM)
- CDH22: (cell type enhanced, 91.6 nCPM)
- CDH23 (cadherin related 23): (cell type enhanced, 99.6 nCPM)
- CDH5: (cell type enhanced, 49.3 nCPM)
- CDK5R1: (cell type enhanced, 21.4 nCPM)
- CDKL3 (cyclin dependent kinase like 3): (cell type enhanced, 105.1 nCPM)
- CDKL4: (cell type enhanced, 26.0 nCPM)
- CDKN1C: (cell type enhanced, 147.6 nCPM)
- CDKN2A: (cell type enhanced, 202.4 nCPM)
- CDKN2AIP: (cell type enhanced, 185.5 nCPM)
- CDKN3: (group enriched, 2828.2 nCPM)
- CDRT15: (group enriched, 46.7 nCPM)
- CDRT15L2: (group enriched, 35.2 nCPM)
- CDRT4: (cell type enhanced, 57.0 nCPM)
- CDV3: (cell type enhanced, 394.3 nCPM)
- CEMP1: (cell type enhanced, 4.1 nCPM)
- CENPK: (cell type enhanced, 67.2 nCPM)
- CENPS: (cell type enhanced, 11.3 nCPM)
- CENPS-CORT: (group enriched, 54.8 nCPM)
- CENPU: (cell type enhanced, 417.1 nCPM)
- CENPW: (cell type enhanced, 242.6 nCPM)
- CEP112: (cell type enhanced, 1527.4 nCPM)
- CEP15: (cell type enhanced, 129.8 nCPM)
- CEP152: (cell type enhanced, 311.5 nCPM)
- CEP162: (cell type enhanced, 192.7 nCPM)
- CEP164: (cell type enhanced, 342.9 nCPM)
- CEP170: (cell type enhanced, 211.3 nCPM)
- CEP20: (cell type enhanced, 304.8 nCPM)
- CEP295: (cell type enhanced, 119.9 nCPM)
- CEP295NL: (group enriched, 2.0 nCPM)
- CEP350: (cell type enhanced, 1017.4 nCPM)
- CEP41: (group enriched, 562.2 nCPM)
- CEP43: (cell type enhanced, 168.8 nCPM)
- CEP55 (centrosomal protein 55): (cell type enhanced, 21.1 nCPM)
- CEP57: (cell type enhanced, 556.4 nCPM)
- CEP76: (cell type enhanced, 293.0 nCPM)
- CEP85L: (cell type enhanced, 619.8 nCPM)
- CES1: (cell type enhanced, 5.7 nCPM)
- CETN1: (cell type enhanced, 771.1 nCPM)
- CFAP100: (cell type enhanced, 421.0 nCPM)
- CFAP107: (cell type enhanced, 172.2 nCPM)
- CFAP119: (cell type enhanced, 182.1 nCPM)
- CFAP141 (cilia and flagella associated protein 141): (group enriched, 165.8 nCPM)
- CFAP20: (cell type enhanced, 402.7 nCPM)
- CFAP20DC: (cell type enhanced, 170.7 nCPM)
- CFAP210 (cilia and flagella associated protein 210): (group enriched, 855.4 nCPM)
- CFAP221: (cell type enhanced, 171.6 nCPM)
- CFAP263: (group enriched, 222.0 nCPM)
- CFAP276 (cilia and flagella associated protein 276): (cell type enhanced, 2229.4 nCPM)
- CFAP300: (group enriched, 317.0 nCPM)
- CFAP36 (cilia and flagella associated protein 36): (group enriched, 1353.3 nCPM)
- CFAP410: (cell type enhanced, 60.0 nCPM)
- CFAP45: (cell type enhanced, 254.8 nCPM)
- CFAP53: (group enriched, 699.4 nCPM)
- CFAP58: (cell type enhanced, 46.5 nCPM)
- CFAP61: (cell type enhanced, 143.2 nCPM)
- CFAP65: (cell type enhanced, 270.4 nCPM)
- CFAP77: (cell type enhanced, 126.6 nCPM)
- CFAP90: (group enriched, 797.7 nCPM)
- CFAP91: (group enriched, 324.2 nCPM)
- CFAP92: (cell type enhanced, 209.0 nCPM)
- CFAP95: (cell type enhanced, 137.3 nCPM)
- CFAP96 (cilia and flagella associated protein 96): (group enriched, 194.1 nCPM)
- CFAP97: (cell type enhanced, 244.4 nCPM)
- CFAP97D1: (group enriched, 1825.3 nCPM)
- CGRRF1: (cell type enhanced, 127.4 nCPM)
- CHADL: (cell type enhanced, 36.2 nCPM)
- CHCT1 (CHD1 helical C-terminal domain containing 1): (group enriched, 1117.4 nCPM)
- CHD5: (cell type enhanced, 245.1 nCPM)
- CHFR: (cell type enhanced, 191.1 nCPM)
- CHMP5: (cell type enhanced, 371.8 nCPM)
- CHORDC1: (cell type enhanced, 82.1 nCPM)
- CHRM4: (cell type enhanced, 2.5 nCPM)
- CHRNB4: (group enriched, 177.4 nCPM)
- CHST1 (carbohydrate sulfotransferase 1): (cell type enhanced, 66.0 nCPM)
- CHST13: (group enriched, 77.7 nCPM)
- CIB4: (group enriched, 142.6 nCPM)
- CIBAR1: (group enriched, 1493.3 nCPM)
- CILP2: (group enriched, 21.5 nCPM)
- CIMAP1A: (group enriched, 89.6 nCPM)
- CIMAP1C: (group enriched, 86.9 nCPM)
- CIMAP3: (cell type enhanced, 494.8 nCPM)
- CIMIP1: (cell type enhanced, 386.3 nCPM)
- CIMIP2A: (group enriched, 772.3 nCPM)
- CIMIP2C: (cell type enhanced, 155.5 nCPM)
- CIMIP3: (group enriched, 1.0 nCPM)
- CIMIP4: (group enriched, 1058.5 nCPM)
- CIMIP6: (group enriched, 1278.6 nCPM)
- CIMIP7: (group enriched, 153.9 nCPM)
- CKAP2L: (cell type enhanced, 27.4 nCPM)
- CKLF-CMTM1: (cell type enhanced, 3.2 nCPM)
- CLBA1: (cell type enhanced, 36.6 nCPM)
- CLDN12: (cell type enhanced, 92.7 nCPM)
- CLDN14: (cell type enhanced, 17.5 nCPM)
- CLDN34: (group enriched, 11.3 nCPM)
- CLDND2: (group enriched, 263.8 nCPM)
- CLEC20A: (cell type enhanced, 33.5 nCPM)
- CLEC5A: (cell type enhanced, 9.4 nCPM)
- CLGN: (cell type enhanced, 104.9 nCPM)
- CLIP4: (cell type enhanced, 284.8 nCPM)
- CLK3: (cell type enhanced, 114.1 nCPM)
- CLK4: (cell type enhanced, 355.3 nCPM)
- CLP1: (cell type enhanced, 47.5 nCPM)
- CLSTN2: (cell type enhanced, 286.7 nCPM)
- CLXN: (group enriched, 621.6 nCPM)
- CMTM1: (cell type enhanced, 62.3 nCPM)
- CMTM2: (cell type enhanced, 3468.8 nCPM)
- CNBD1 (cyclic nucleotide binding domain containing 1): (group enriched, 248.9 nCPM)
- CNBD2: (cell type enhanced, 353.2 nCPM)
- CNGA3: (cell type enhanced, 12.1 nCPM)
- CNGA4: (cell type enhanced, 20.0 nCPM)
- CNIH2: (cell type enhanced, 82.0 nCPM)
- CNN1: (cell type enhanced, 449.9 nCPM)
- CNNM1: (cell type enhanced, 182.1 nCPM)
- CNTD1: (cell type enhanced, 61.3 nCPM)
- CNTFR: (cell type enhanced, 33.3 nCPM)
- CNTNAP4: (cell type enhanced, 8.4 nCPM)
- COA8: (cell type enhanced, 285.1 nCPM)
- COIL: (cell type enhanced, 223.7 nCPM)
- COL22A1: (cell type enhanced, 66.2 nCPM)
- COL2A1: (cell type enhanced, 15.4 nCPM)
- COL6A5 (collagen type VI alpha 5 chain): (group enriched, 8.4 nCPM)
- COLGALT2: (cell type enhanced, 70.8 nCPM)
- COMMD3: (cell type enhanced, 290.1 nCPM)
- COMP: (cell type enhanced, 35.2 nCPM)
- COPS5: (cell type enhanced, 453.3 nCPM)
- COQ6: (cell type enhanced, 219.4 nCPM)
- CORT: (cell type enhanced, 4.3 nCPM)
- COX6B2: (cell type enhanced, 13.2 nCPM)
- COX7A2: (cell type enhanced, 4290.7 nCPM)
- COX7B2: (cell type enhanced, 424.5 nCPM)
- COX8C: (cell type enhanced, 327.9 nCPM)
- CPAP: (cell type enhanced, 230.2 nCPM)
- CPLX2: (cell type enhanced, 48.4 nCPM)
- CPNE9: (cell type enhanced, 17.5 nCPM)
- CPSF3: (cell type enhanced, 156.7 nCPM)
- CPTP: (cell type enhanced, 66.3 nCPM)
- CPXCR1: (group enriched, 70.9 nCPM)
- CPXM2 (carboxypeptidase X, M14 family member 2): (cell type enhanced, 210.1 nCPM)
- CRAT: (cell type enhanced, 191.2 nCPM)
- CREB1: (cell type enhanced, 620.7 nCPM)
- CREB3: (group enriched, 192.7 nCPM)
- CREM: (cell type enhanced, 2296.4 nCPM)
- CRIPTO: (cell type enhanced, 5.2 nCPM)
- CRYGB: (cell type enriched, 2.0 nCPM)
- CRYGD: (cell type enhanced, 6.1 nCPM)
- CRYZL1: (cell type enhanced, 28.3 nCPM)
- CSMD2: (cell type enhanced, 77.2 nCPM)
- CSNK1A1L: (group enriched, 26.1 nCPM)
- CSNK1D: (cell type enhanced, 371.3 nCPM)
- CSNK1G1: (cell type enhanced, 122.5 nCPM)
- CSNK1G2: (group enriched, 333.1 nCPM)
- CSNK2A2: (cell type enhanced, 289.1 nCPM)
- CSNK2A2IP: (cell type enhanced, 163.2 nCPM)
- CSNK2B: (cell type enhanced, 331.2 nCPM)
- CST8: (group enriched, 260.4 nCPM)
- CSTL1: (group enriched, 66.0 nCPM)
- CTDP1: (cell type enhanced, 78.4 nCPM)
- CTNNBL1: (cell type enhanced, 410.9 nCPM)
- CTSF: (cell type enhanced, 148.4 nCPM)
- CUL1: (cell type enhanced, 579.8 nCPM)
- CUL2: (cell type enhanced, 417.8 nCPM)
- CUL9: (group enriched, 684.4 nCPM)
- CWC15: (cell type enhanced, 922.7 nCPM)
- CWC25: (cell type enhanced, 78.3 nCPM)
- CWC27: (cell type enhanced, 412.0 nCPM)
- CXorf58: (cell type enhanced, 21.3 nCPM)
- CXorf66 (chromosome X open reading frame 66): (group enriched, 135.4 nCPM)
- CXXC5: (cell type enhanced, 770.3 nCPM)
- CYB5D1: (cell type enhanced, 46.1 nCPM)
- CYB5R2: (cell type enhanced, 248.3 nCPM)
- CYB5R4: (cell type enhanced, 286.5 nCPM)
- CYLC1: (group enriched, 545.1 nCPM)
- CYLC2: (cell type enhanced, 2413.7 nCPM)
- CYP2R1: (cell type enhanced, 216.7 nCPM)
- CYP51A1: (cell type enhanced, 159.9 nCPM)
- CYTH2: (cell type enhanced, 363.6 nCPM)
- DACT3: (cell type enhanced, 30.2 nCPM)
- DAW1: (group enriched, 105.7 nCPM)
- DAZL: (cell type enhanced, 50.0 nCPM)
- DBF4: (group enriched, 314.8 nCPM)
- DCAF1: (group enriched, 174.4 nCPM)
- DCAF12: (cell type enhanced, 174.2 nCPM)
- DCAF12L1: (cell type enhanced, 22.1 nCPM)
- DCC: (cell type enhanced, 414.9 nCPM)
- DCDC2C: (cell type enhanced, 331.2 nCPM)
- DCLK3: (cell type enhanced, 31.9 nCPM)
- DCP1B: (cell type enhanced, 44.2 nCPM)
- DCST1: (group enriched, 32.0 nCPM)
- DCST2: (cell type enhanced, 59.9 nCPM)
- DCUN1D3: (cell type enhanced, 1.2 nCPM)
- DDA1: (cell type enhanced, 473.3 nCPM)
- DDHD1: (cell type enhanced, 358.4 nCPM)
- DDI1: (cell type enhanced, 393.2 nCPM)
- DDX19B (DEAD-box helicase 19B): (cell type enhanced, 10.2 nCPM)
- DDX20: (group enriched, 815.0 nCPM)
- DDX25: (group enriched, 297.3 nCPM)
- DDX27: (cell type enhanced, 201.3 nCPM)
- DDX39A: (cell type enhanced, 288.1 nCPM)
- DDX3Y: (cell type enhanced, 307.2 nCPM)
- DDX4: (cell type enhanced, 700.2 nCPM)
- DDX52: (cell type enhanced, 195.2 nCPM)
- DDX53: (group enriched, 60.5 nCPM)
- DEFB134: (group enriched, 2.7 nCPM)
- DEMA1: (cell type enhanced, 19.6 nCPM)
- DEPDC1: (cell type enhanced, 37.1 nCPM)
- DEPDC7: (cell type enhanced, 179.7 nCPM)
- DERL2: (cell type enhanced, 217.2 nCPM)
- DESI1: (cell type enhanced, 935.5 nCPM)
- DEUP1: (cell type enhanced, 234.6 nCPM)
- DGAT2: (cell type enhanced, 355.5 nCPM)
- DGCR8: (cell type enhanced, 101.3 nCPM)
- DHRS12: (cell type enhanced, 17.8 nCPM)
- DHRS7C: (cell type enhanced, 7.9 nCPM)
- DHRS9: (cell type enhanced, 158.8 nCPM)
- DHX16: (cell type enhanced, 78.3 nCPM)
- DHX36: (cell type enhanced, 582.9 nCPM)
- DHX57: (group enriched, 202.5 nCPM)
- DIAPH3: (cell type enhanced, 534.8 nCPM)
- DIS3: (cell type enhanced, 165.4 nCPM)
- DISP3: (cell type enhanced, 69.8 nCPM)
- DKKL1: (group enriched, 2507.9 nCPM)
- DLEU7: (cell type enhanced, 45.6 nCPM)
- DLGAP3: (cell type enhanced, 28.1 nCPM)
- DLX2 (distal-less homeobox 2): (cell type enhanced, 7.1 nCPM)
- DMAC2L: (cell type enhanced, 312.4 nCPM)
- DMP1: (cell type enhanced, 1.3 nCPM)
- DMRT1: (cell type enhanced, 72.0 nCPM)
- DMRT3: (cell type enhanced, 4.7 nCPM)
- DMRTB1 (DMRT like family B with proline rich C-terminal 1): (cell type enhanced, 44.2 nCPM)
- DNAAF11: (cell type enhanced, 189.2 nCPM)
- DNAAF3: (cell type enhanced, 51.5 nCPM)
- DNAAF6: (cell type enhanced, 174.4 nCPM)
- DNAAF8: (cell type enhanced, 30.5 nCPM)
- DNAH14 (dynein axonemal heavy chain 14): (cell type enhanced, 359.7 nCPM)
- DNAH17: (cell type enhanced, 69.5 nCPM)
- DNAH3: (cell type enhanced, 202.5 nCPM)
- DNAH8: (cell type enhanced, 30.0 nCPM)
- DNAI7: (cell type enhanced, 373.3 nCPM)
- DNAJA3: (cell type enhanced, 36.8 nCPM)
- DNAJA4: (cell type enhanced, 842.3 nCPM)
- DNAJB13: (cell type enhanced, 76.8 nCPM)
- DNAJB4 (DnaJ heat shock protein family (Hsp40) member B4): (cell type enhanced, 113.6 nCPM)
- DNAJB7: (cell type enriched, 726.2 nCPM)
- DNAJB9: (cell type enhanced, 391.2 nCPM)
- DNAJC15: (cell type enhanced, 437.9 nCPM)
- DNAJC18 (DnaJ heat shock protein family (Hsp40) member C18): (group enriched, 503.4 nCPM)
- DNAJC2: (cell type enhanced, 218.9 nCPM)
- DNAJC24: (cell type enhanced, 218.9 nCPM)
- DNAJC28: (cell type enhanced, 3.1 nCPM)
- DNAJC30: (cell type enhanced, 124.4 nCPM)
- DNAJC5B: (group enriched, 1214.9 nCPM)

Gene class: Elevated expression in Early spermatids (cell type)
